# Renzapride

Organism: Homo sapiens
Source: Probes & Drugs

Targets (7):
- HTR3B (5-hydroxytryptamine receptor 3B): biochemical pActivity 8.29
- HTR3A (5-hydroxytryptamine receptor 3A): biochemical pActivity 8.29
- HTR3E (5-hydroxytryptamine receptor 3E): antagonist; drug target
- HTR4 (5-hydroxytryptamine receptor 4): agonist; biochemical pActivity 6.6; drug target
- HTR3D (5-hydroxytryptamine receptor 3D): antagonist; drug target
- HTR3C (5-hydroxytryptamine receptor 3C): antagonist; drug target
- HTR7 (5-hydroxytryptamine receptor 7): biochemical pActivity 6.0
